# abnormal pericentriolar material morphology

Organism: Mus musculus
Source: Mouse Genome Informatics, Mammalian Phenotype annotations of single-gene genotypes

any structural anomaly of the network of small fibers that surrounds the centrioles; it contains the microtubule nucleating activity of the centrosome

Genes whose perturbation gives this phenotype (3):
- Cdk5rap2 (CDK5 regulatory subunit associated protein 2): Cdk5rap2<Gt(RRF465)Byg>/Cdk5rap2<Gt(RRF465)Byg> PMID:20627074; Cdk5rap2<Gt(RRU031)Byg>/Cdk5rap2<Gt(RRU031)Byg> PMID:20627074
- Cobl (cordon-bleu WH2 repeat): Cobl<tm1.1Bqu>/Cobl<tm1.1Bqu> PMID:30157434
- Map9 (microtubule-associated protein 9): Map9<tm1.2Bcgen>/Map9<tm1.2Bcgen> PMID:31662330; Map9<tm1.2Bcgen>/Map9<+> PMID:31662330

Identifier: MP:0030944
Synonyms: abnormal PCM morphology; abnormal pericentriolar matrix morphology
Parent terms: is a abnormal centrosome morphology
